Organism: Homo sapiens
Source: Enrichr library DisGeNET
Set type: genes associated with a disease
Resource: https://www.disgenet.org

Genes (45):
WDR73, PLCE1, FXN, FHIT, ARHGDIA, B2M, COMT, PTPRO, NPHS2, NUP107, COQ8B, A2M, DGAT1, ENPP2, ITGA3, CEACAM5, APTX, ZNF592, ADIPOQ, GPS2, TNFRSF1B, SMAD4, MPI, CCBE1, DGUOK,
BMPR1A, TNF, NPHS1, LPL, FN1, ACTN4, MYO1E, ALB, SKIC3, SAR1B, CRP, IL6, GABRG2, GABRA1, TTR, NBEAL2, TPO, PRF1, PPP1R11, PMM2

Gene list: Hypoalbuminemia
